# negative regulation of ergosterol biosynthetic process

Organism: Saccharomyces cerevisiae S288C
Source: Gene Ontology annotations
Aspect: biological process
Evidence codes: IMP mutant phenotype

Any process that decreases the frequency, rate or extent of the chemical reactions and pathways resulting in the formation of ergosterol.

Genes annotated directly (1):
- MOT3 (Mot3p): involved in, IMP PMID:12145211; IMP (part of cellular hyperosmotic response) PMID:21299653

Identifier: GO:0010895
Parent terms: is a regulation of ergosterol biosynthetic process; is a negative regulation of sterol biosynthetic process; is a negative regulation of alcohol biosynthetic process
Regulates: negatively regulates ergosterol biosynthetic process
